ZBTB25
Homo sapiens, miEAA, miRTarBase mature

microRNAs (57):
- hsa-miR-100-3p
- hsa-miR-106a-5p
- hsa-miR-106b-5p
- hsa-miR-1234-3p
- hsa-miR-1304-3p
- hsa-miR-1307-3p
- hsa-miR-138-2-3p
- hsa-miR-145-5p
- hsa-miR-150-5p
- hsa-miR-17-5p
- hsa-miR-186-3p
- hsa-miR-1915-3p
- hsa-miR-20a-5p
- hsa-miR-20b-5p
- hsa-miR-26b-5p
- hsa-miR-3180-5p
- hsa-miR-3688-3p
- hsa-miR-4256
- hsa-miR-4261
- hsa-miR-4453
- hsa-miR-4528
- hsa-miR-4538
- hsa-miR-4638-5p
- hsa-miR-4694-3p
- hsa-miR-4707-3p
- hsa-miR-4726-3p
- hsa-miR-4731-5p
- hsa-miR-4750-3p
- hsa-miR-4772-3p
- hsa-miR-4778-3p
- hsa-miR-4804-3p
- hsa-miR-491-3p
- hsa-miR-494-3p
- hsa-miR-498-5p
- hsa-miR-5089-5p
- hsa-miR-512-3p
- hsa-miR-5195-3p
- hsa-miR-519d-3p
- hsa-miR-520g-3p
- hsa-miR-520h
- hsa-miR-526b-3p
- hsa-miR-526b-5p
- hsa-miR-548av-3p
- hsa-miR-619-5p
- hsa-miR-6506-5p
- hsa-miR-6736-3p
- hsa-miR-6741-3p
- hsa-miR-6764-5p
- hsa-miR-6778-3p
- hsa-miR-6790-3p
- hsa-miR-6821-3p
- hsa-miR-6840-3p
- hsa-miR-7107-5p
- hsa-miR-7108-3p
- hsa-miR-7973
- hsa-miR-7977
- hsa-miR-93-5p
